GO0044320 cellular response to leptin stimulus
Homo sapiens, miEAA, miRWalk GO mature

microRNAs (3):
- hsa-miR-455-3p
- hsa-miR-30a-5p
- hsa-miR-335-5p
